# Fat-plasma Cell

Organism: Homo sapiens
Source: Enrichr library Tabula Sapiens
Set type: marker genes of a cell type
Resource: https://tabula-sapiens-portal.ds.czbiohub.org/

Genes (100):
B2M, BTG2, CD74, CXCR4, CYBA, DERL3, DNAJB1, EEF1A1, EIF1, FAU, FKBP11, FOS, FTL, H3-3B, H4C3, HERPUD1, HLA-C, HSP90AA1, HSP90AB1, HSP90B1, HSPA1A, HSPA1B, JCHAIN, JUN, JUND,
KLF6, MT-ATP6, MT-CO1, MT-CO2, MT-CO3, MT-CYB, MT-ND1, MT-ND2, MT-ND3, MT-ND4, MZB1, NFKBIA, PTMA, RPL11, RPL12, RPL13A, RPL14, RPL15, RPL18, RPL18A, RPL19, RPL21, RPL23A, RPL27A, RPL28,
RPL29, RPL3, RPL30, RPL32, RPL34, RPL35, RPL35A, RPL36, RPL37, RPL37A, RPL39, RPL41, RPL5, RPL6, RPL7A, RPL8, RPLP0, RPLP1, RPLP2, RPS11, RPS14, RPS15, RPS15A, RPS16, RPS18,
RPS19, RPS2, RPS21, RPS23, RPS27, RPS27A, RPS28, RPS29, RPS3, RPS3A, RPS4X, RPS5, RPS6, RPS7, RPS8, RPS9, SEC11C, SERF2, SRGN, SSR4, TMSB4X, TPT1, VIM, XBP1, ZFP36L2
